Set: norepinephrine CTD 00006417
Species: Homo sapiens
Database: Enrichr library DSigDB
Set type: genes related to a drug: targets, kinase assay hits, perturbation signatures and literature links
Resource: http://tanlab.ucdenver.edu/DSigDB/DSigDBv1.0/

Genes (52):
ADRA1B PTGER2 ADRB3 CXCL8 ADRB2 COMT IL6 RECQL TAAR1 TDP1 APEX1 ADRA2B MAPK1 POLK NPY DRD1 DRD2 BLM ADRB1 SLC6A4 S100A9 USF1 ADRA1D SULT1A3 EHMT2
S100A8 ADRA2C SLC6A2 MAPT SLC18A2 SLC6A3 CASP3 KDM4A ADRA1A POLI GNAS RELA MBNL1 S100B POLH NFKB1 ADRA2A VDR NPPB MAPK3 FEN1 MAOA GAPDH FN1 CASP7
SLC18A1 CCL5
